# Decreased fertility in males

Organism: Homo sapiens
Source: DisGeNET, all sources
Class: Finding

Score 0.1 to 0.3 (30):
BRCA1, BRCA2, CYB5A, CYP11B1, CYP17A1, ERCC4, FANCA, FANCC, FANCD2, FANCE, FANCB, FANCF, FANCG, HSD3B2, MEN1, POR, RAD51, RAD51C, XRCC2, AIP, MAD2L2, UBE2T, FANCL, RFWD3, FANCI,
FANCM, CDH23, PALB2, BRIP1, SLX4

UMLS: C0151640
